# negative regulation of glucocorticoid biosynthetic process

Organism: Rattus norvegicus
Source: Gene Ontology annotations
Aspect: biological process
Evidence codes: ISO sequence orthology

Any process that stops, prevents, or reduces the frequency, rate or extent of the chemical reactions and pathways resulting in the formation of glucocorticoids.

Genes annotated directly (1):
- Atp1a1 (ATPase Na+/K+ transporting subunit alpha 1): acts upstream of or within, ISO

Further genes annotated to more specific terms (4):
- Bmp2 (bone morphogenetic protein 2)
- Dkk3 (dickkopf WNT signaling pathway inhibitor 3)
- Bmp5 (bone morphogenetic protein 5)
- Rest (RE1-silencing transcription factor)

Identifier: GO:0031947
Synonyms: down regulation of glucocorticoid biosynthetic process; down-regulation of glucocorticoid biosynthetic process; downregulation of glucocorticoid biosynthetic process
Parent terms: is a regulation of glucocorticoid biosynthetic process; is a negative regulation of steroid hormone biosynthetic process
Regulates: negatively regulates glucocorticoid biosynthetic process
Child terms with annotated genes: negative regulation of cortisol biosynthetic process (4)
